Compound: PMID24900699C68
Species: Homo sapiens
Database: Probes & Drugs

Targets (4):
- DYRK1A (dual specificity tyrosine phosphorylation regulated kinase 1A): inhibitor; biochemical pActivity 9.8
- DYRK1B (dual specificity tyrosine phosphorylation regulated kinase 1B): inhibitor; biochemical pActivity 9.62
- GSK3A (glycogen synthase kinase 3 alpha): biochemical pActivity 6.8
- GSK3B (glycogen synthase kinase 3 beta): biochemical pActivity 6.8
